Disease: Upper limb amyotrophy
Species: Homo sapiens
Database: DisGeNET, all sources
UMLS: C4021523
Class: Disease or Syndrome

Score 0.1 to 0.3 (9):
- GARS1 (glycyl-tRNA synthetase 1)
- HSPB1 (heat shock protein family B (small) member 1)
- KIF5A (kinesin family member 5A)
- MYH7 (myosin heavy chain 7)
- NEFH (neurofilament heavy chain)
- CYP7B1 (cytochrome P450 family 7 subfamily B member 1)
- ADSS1 (adenylosuccinate synthase 1)
- ANO5 (anoctamin 5)
- KY (kyphoscoliosis peptidase)
